LASP1 (Homo sapiens): relations recorded in MSigDB transcription factor motif sets

LASP1 has its expression controlled by DDIT3; E2F1; EBF2; EGR4; ELK1; FOXF2; FOXJ1; FOXO1; LEF1; MAZ; NR3C1; PAX2; PAX4; SP1; SREBF1.